Relations of Homo sapiens MNAT1 in curated interaction databases, through Pathway Commons

MNAT1 interacts with ABLIM3 (BioGRID) [PMID 33961781]; ACTC1 (BioGRID) [PMID 30890647]; ARGLU1 (IntAct) [PMID 30698747]; B4GALT2 (BioGRID) [PMID 33961781]; BEX3 (BioGRID) [PMID 21988832]; BRCA1 (IntAct/BioGRID/HPRD) [PMID 15282296, 22493164]; BRD4 (BioGRID) [PMID 32416067]; C10orf53 (BioGRID) [PMID 33961781]; C11orf71 (BioGRID) [PMID 33961781]; C9orf163 (BioGRID) [PMID 33961781]; CCNB1 (BioGRID) [PMID 33961781]; CCNH (IntAct/BioGRID/HPRD) [PMID 8521818, 8692842, 9130708, 12527756, 15220921, 15328539 and 11 more]; CCNO (BioGRID) [PMID 33961781]; CDC7 (BioGRID) [PMID 35271311]; CDH26 (BioGRID) [PMID 33961781]; CDK1 (HPRD) [PMID 9130708]; CDK2 (IntAct/BioGRID) [PMID 8521818, 23455922]; CDK7 (IntAct/BioGRID/HPRD) [PMID 8521393, 8521818, 8692842, 9130708, 9334327, 9840937 and 22 more]; CDK8 (IntAct/BioGRID) [PMID 29568061]; CETN2 (BioGRID) [PMID 35271311]; CILK1 (BioGRID) [PMID 16954377]; CNOT3 (BioGRID) [PMID 33961781]; COPS6 (IntAct/BioGRID/HPRD) [PMID 16169070]; CUL3 (BioGRID) [PMID 35563538]; D2HGDH (BioGRID) [PMID 33961781].
MNAT1 interacts with DDA1 (BioGRID) [PMID 37689310]; DMAP1 (BioGRID) [PMID 17371848]; DNAAF9 (BioGRID) [PMID 35831314]; DSCAM (IntAct) [PMID 35914814]; E2F1 (HPRD) [PMID 10428966]; EEF1A1 (IntAct/BioGRID/HPRD) [PMID 16169070]; EGLN3 (BioGRID) [PMID 26972000]; ERCC2 (IntAct/BioGRID/HPRD) [PMID 8692841, 8692842, 9118947, 10801852, 15220921, 22939629 and 6 more]; ERCC3 (IntAct/BioGRID/HPRD) [PMID 8692841, 8692842, 9118947, 15220921, 17643375, 26340423 and 5 more]; ERCC5 (BioGRID) [PMID 33961781]; ERG (IntAct) [PMID 35914814]; ESR1 (IntAct/BioGRID/HPRD) [PMID 12527756, 31527615]; FOXP1 (IntAct/BioGRID) [PMID 27107012]; GDF11 (BioGRID) [PMID 33961781]; GMPPB (BioGRID) [PMID 33961781]; GNA15 (BioGRID) [PMID 33961781]; GOLGA2 (IntAct/BioGRID) [PMID 26871637]; GTF2A1 (IntAct) [PMID 33707221]; GTF2A2 (IntAct) [PMID 33707221]; GTF2B (IntAct) [PMID 33707221]; GTF2E1 (IntAct) [PMID 33707221]; GTF2E2 (IntAct/HPRD) [PMID 11113176, 33707221]; GTF2F1 (IntAct) [PMID 33707221]; GTF2F2 (IntAct) [PMID 33707221]; GTF2H1 (IntAct/BioGRID/HPRD) [PMID 8692841, 8692842, 9118947, 9130708, 9852112, 15220921 and 4 more].
MNAT1 interacts with GTF2H2 (IntAct/BioGRID/HPRD) [PMID 8692841, 8692842, 15220921, 26340423, 33707221, 33961781]; GTF2H3 (IntAct/BioGRID/HPRD) [PMID 8692841, 8692842, 9118947, 15220921, 22939629, 26340423 and 1 more]; GTF2H4 (IntAct/BioGRID/HPRD) [PMID 8692842, 9118947, 9130708, 15220921, 22939629, 26340423 and 2 more]; GTF2H5 (IntAct/BioGRID) [PMID 26340423, 26496610, 33707221]; H2BC10 (IntAct/BioGRID) [PMID 25281560]; H2BC21 (BioGRID) [PMID 35271311]; H2BC4 (IntAct/BioGRID) [PMID 25281560]; H2BC6 (IntAct/BioGRID) [PMID 25281560]; H2BC7 (IntAct/BioGRID) [PMID 25281560]; H2BC8 (IntAct/BioGRID) [PMID 25281560]; HDAC2 (BioGRID) [PMID 35831314]; HMGB1 (BioGRID) [PMID 31694235]; HNF4A (BIND) [PMID 14988562]; HOXB1 (BioGRID) [PMID 33961781]; HPS6 (IntAct/BioGRID/HPRD) [PMID 16169070]; HTT (IntAct) [PMID 32814053]; IFITM2 (HPRD) [PMID 15220921]; KPNA4 (BioGRID) [PMID 35271311]; LMNB2 (BioGRID) [PMID 33961781]; LRIF1 (BioGRID/HPRD) [PMID 16169070]; MAGEC2 (BioGRID) [PMID 25590999]; MAGEE2 (BioGRID) [PMID 25590999]; MCM7 (BioGRID/HPRD) [PMID 11056214]; MDM4 (IntAct/BioGRID) [PMID 22493164]; MED10 (IntAct) [PMID 33707221].
MNAT1 interacts with MED11 (IntAct) [PMID 33707221]; MED14 (IntAct) [PMID 33707221]; MED15 (IntAct) [PMID 33707221]; MED16 (IntAct) [PMID 33707221]; MED17 (IntAct) [PMID 33707221]; MED18 (IntAct) [PMID 33707221]; MED19 (IntAct) [PMID 33707221]; MED20 (IntAct) [PMID 33707221]; MED21 (IntAct) [PMID 33707221]; MED22 (IntAct) [PMID 33707221]; MED23 (IntAct) [PMID 33707221]; MED24 (IntAct) [PMID 33707221]; MED25 (IntAct) [PMID 33707221]; MED27 (IntAct) [PMID 33707221]; MED28 (IntAct) [PMID 33707221]; MED29 (IntAct) [PMID 33707221]; MED30 (IntAct) [PMID 33707221]; MED31 (IntAct) [PMID 33707221]; MED4 (IntAct) [PMID 33707221]; MED6 (IntAct) [PMID 33707221]; MED7 (IntAct) [PMID 33707221]; MED8 (IntAct) [PMID 33707221]; MED9 (IntAct) [PMID 33707221]; MKRN2 (BioGRID) [PMID 32460013]; MKRN3 (IntAct/BioGRID) [PMID 22493164].
MNAT1 interacts with MTA1 (BIND/BioGRID/HPRD) [PMID 12527756, 35831314]; MYC (BioGRID) [PMID 30415952]; NCAN (BioGRID) [PMID 35831314]; NKX3-1 (BioGRID) [PMID 18816836]; NSUN5P1 (BioGRID) [PMID 33961781]; PAX5 (BioGRID) [PMID 27107012]; PCIF1 (IntAct/BioGRID) [PMID 26496610]; PI15 (BioGRID) [PMID 33961781]; PLEKHG7 (BioGRID) [PMID 33961781]; POLR2A (IntAct/BioGRID) [PMID 15530371, 16327805, 33707221]; POLR2B (IntAct) [PMID 33707221]; POLR2C (IntAct) [PMID 33707221]; POLR2D (IntAct) [PMID 33707221]; POLR2E (IntAct) [PMID 33707221]; POLR2F (IntAct) [PMID 33707221]; POLR2G (IntAct) [PMID 33707221]; POLR2H (IntAct) [PMID 33707221]; POLR2I (IntAct) [PMID 33707221]; POLR2J (IntAct) [PMID 33707221]; POLR2K (IntAct/BioGRID) [PMID 33707221, 35271311]; POLR2L (IntAct) [PMID 33707221]; POU2F1 (BioGRID/HPRD) [PMID 9368058]; POU2F2 (BioGRID/HPRD) [PMID 9368058]; POU5F1 (BioGRID/HPRD) [PMID 9368058]; PRKN (IntAct) [PMID 32814053].
MNAT1 interacts with RB1 (BioGRID/HPRD) [PMID 11113200]; RBM48 (IntAct/BioGRID/HPRD) [PMID 16169070]; RIF1 (IntAct) [PMID 16169070]; RNF11 (IntAct) [PMID 32814053]; RNF32 (IntAct/BioGRID) [PMID 22493164]; RNF41 (IntAct/BioGRID) [PMID 22493164]; RNF7 (IntAct/BioGRID) [PMID 22493164]; RPA1 (BioGRID) [PMID 24332808]; RPA2 (BioGRID) [PMID 24332808]; RPA3 (BioGRID) [PMID 24332808]; SFR1 (BioGRID) [PMID 26344197]; SIRT6 (IntAct/BioGRID) [PMID 28514442]; SNRNP40 (BioGRID) [PMID 37689310]; SP1 (BioGRID) [PMID 22266860]; SSRP1 (BioGRID) [PMID 35271311]; SUPT5H (BioGRID) [PMID 16327805]; TARDBP (IntAct) [PMID 32814053]; TBP (IntAct/BioGRID) [PMID 33707221, 35271311]; TERF2IP (BioGRID) [PMID 34079125]; TET2 (BioGRID) [PMID 30404004]; TIPARP (BioGRID) [PMID 35439318]; TMEM25 (BioGRID) [PMID 33961781]; TP53 (BioGRID/HPRD) [PMID 9372954, 9840937, 30477538]; TP53BP1 (IntAct/BioGRID) [PMID 29656893]; TRIM14 (BioGRID) [PMID 29053956].
MNAT1 interacts with TRIM17 (IntAct/BioGRID) [PMID 22493164]; TRIM2 (IntAct/BioGRID) [PMID 22493164]; TRIM21 (IntAct/BioGRID) [PMID 22493164]; TRIM26 (IntAct/BioGRID) [PMID 22493164]; TRIM31 (IntAct/BioGRID) [PMID 22493164]; TRIM34 (IntAct/BioGRID) [PMID 22493164]; TRIM39 (IntAct/BioGRID) [PMID 22493164]; TRIM5 (IntAct/BioGRID) [PMID 22493164]; TRIM67 (BioGRID) [PMID 36215168]; TRIM9 (IntAct/BioGRID) [PMID 22493164]; TRIML1 (IntAct/BioGRID) [PMID 22493164]; TSC1 (IntAct) [PMID 17355907]; USP2 (BioGRID) [PMID 23105109]; XBP1P1 (BioGRID) [PMID 10801852]; ZNF174 (BioGRID) [PMID 33961781]; ZNF747 (BioGRID) [PMID 33961781].
MNAT1 is affected by tetra-mu3-sulfido-tetrairon (IntAct) [PMID 14681455, 15220921, 22572993, 27193682, 33211877].
MNAT1 is in a complex with CCNH (IntAct/CORUM) [PMID 8521818, 8692841, 8692842, 9118947, 9852112, 12527756 and 6 more]; CDK7 (IntAct/CORUM) [PMID 8521818, 8692841, 8692842, 9118947, 9852112, 12527756 and 6 more]; ERCC2 (IntAct/CORUM) [PMID 8692841, 8692842, 9118947, 9852112, 14681455, 15220921 and 3 more]; ERCC3 (IntAct/CORUM) [PMID 8692842, 9118947, 9852112, 14681455, 15220921, 22572993 and 2 more]; ESR1 (CORUM) [PMID 12527756]; GTF2H1 (IntAct/CORUM) [PMID 8692842, 9118947, 9852112, 14681455, 15220921, 22572993 and 2 more]; GTF2H2 (IntAct/CORUM) [PMID 8692842, 9118947, 9852112, 14681455, 15220921, 22572993 and 2 more]; GTF2H3 (IntAct/CORUM) [PMID 8692842, 9118947, 9852112, 14681455, 15220921, 22572993 and 2 more]; GTF2H4 (IntAct/CORUM) [PMID 8692842, 9118947, 9852112, 14681455, 15220921, 22572993 and 2 more]; GTF2H5 (IntAct/CORUM) [PMID 8692842, 14681455, 15220921, 22572993, 27193682, 33211877]; HDAC2 (CORUM) [PMID 12527756]; MTA1 (CORUM) [PMID 12527756].